# REST (part 1 of 2)

Organism: Homo sapiens
Source: Harmonizome dataset ChEA Transcription Factor Targets
Set type: transcription factor
Association: target gene-transcription factor associations from low-throughput or high-throughput transcription factor functional studies
Measurement: association by data aggregation

RE1-silencing transcription factor. This gene encodes a transcriptional repressor that represses neuronal genes in non-neuronal tissues. It is a member of the Kruppel-type zinc finger transcription factor family. It represses transcription by binding a DNA sequence element called the neuron-restrictive silencer element. The protein is also found in undifferentiated neuronal progenitor cells and it is thought that this repressor may act as a master negative regular of neurogenesis. Alternatively spliced transcript variants have been described [provided by RefSeq, Jul 2010] (NCBI Entrez Gene Database, 5978)

Genes (4675):
AAAS, AACS, AADACL4, AAR2, AARS2, AASDHPPT, ABAT, ABCA13, ABCA8, ABCB4, ABCB6, ABCB7, ABCB9, ABCC1, ABCC10, ABCC12, ABCC4, ABCC5, ABCD2, ABCG2, ABHD16A, ABHD17C, ABHD4, ABHD5, ABI1,
ABLIM2, ABLIM3, ABRA, ABT1, ABTB3, ACAA1, ACAD11, ACAP3, ACAT2, ACBD5, ACBD6, ACCSL, ACE, ACER1, ACER3, ACKR4, ACO1, ACOT1, ACOT11, ACOT2, ACOT9, ACOXL, ACSBG2, ACSF3, ACSL6,
ACSS3, ACTA1, ACTBL2, ACTG1, ACTL6B, ACTN4, ACTR1B, ACTR3, ACTR3B, ACTR8, ACTRT2, ACVR1, ACVR1B, ACVR2A, ACVR2B, ACVRL1, ADAD1, ADAM11, ADAM12, ADAM2, ADAM20, ADAM21, ADAM23, ADAM29, ADAM32,
ADAM7, ADAMDEC1, ADAMTS13, ADAMTS16, ADAMTS2, ADAMTS20, ADAMTS4, ADAMTSL1, ADAP2, ADARB2, ADAT2, ADCK1, ADCY2, ADCY3, ADCY4, ADCY5, ADCY9, ADCYAP1, ADCYAP1R1, ADGRA1, ADGRA3, ADGRB1, ADGRB3, ADGRD1, ADGRF2P,
ADGRG3, ADGRL1, ADM, ADPRH, ADPRS, ADRA1A, ADRA1B, ADRA2A, ADRA2C, ADRB3, ADRM1, ADTRP, AEBP2, AFAP1L1, AFF1, AFF3, AFG1L, AFG3L1P, AGAP1, AGAP2, AGAP3, AGBL1, AGO1, AGO4, AGPAT5,
AGTPBP1, AGTR1, AHCY, AHCYL2, AHDC1, AHI1, AHNAK2, AHRR, AICDA, AIF1, AIG1, AIPL1, AJAP1, AK8, AKAIN1, AKAP9, AKIRIN1, AKR1B1, AKR1B10, AKR7A2, AKT1, AKT2, AKT3, AKTIP, ALB,
ALCAM, ALDOC, ALG13, ALG14, ALG2, ALG3, ALG5, ALK, ALKBH4, ALLC, ALMS1, ALOX15, AMBRA1, AMELX, AMER3, AMHR2, AMN, AMN1, AMPD3, AMPH, AMY2A, AMY2B, AMZ2, ANAPC10, ANGEL1,
ANGPT4, ANGPTL3, ANGPTL6, ANGPTL7, ANK1, ANK2, ANK3, ANKAR, ANKEF1, ANKH, ANKHD1, ANKK1, ANKLE2, ANKRA2, ANKRD1, ANKRD33B, ANKRD34C, ANKRD40, ANKRD42, ANKS1B, ANKS3, ANKS6, ANO4, ANO5, ANO9,
ANP32A, ANP32E, ANXA4, AOC1, AOPEP, AP1B1, AP1G1, AP1S1, AP2M1, AP3B2, AP3D1, AP3S1, AP4M1, AP4S1, AP5B1, AP5S1, APAF1, APBA2, APC2, API5, APLN, APLP1, APOB, APOBEC1, APOE,
APOF, APOM, APOOL, APRT, AQP11, AQP8, AQR, ARAF, ARAP1, ARAP2, ARAP3, ARC, ARF1, ARF4, ARFGAP2, ARFGAP3, ARG1, ARGLU1, ARHGAP1, ARHGAP10, ARHGAP11A, ARHGAP22, ARHGAP25, ARHGAP26, ARHGAP35,
ARHGAP42, ARHGAP44, ARHGAP5, ARHGEF1, ARHGEF10L, ARHGEF11, ARHGEF12, ARHGEF16, ARHGEF18, ARHGEF2, ARHGEF38, ARHGEF39, ARID1A, ARID1B, ARID4B, ARID5A, ARK2C, ARK2N, ARL14EP, ARL4A, ARL4C, ARL5B, ARL6IP6, ARL8A, ARMC2,
ARMC7, ARMC8, ARMCX1, ARMH3, ARMH4, ARPC1A, ARPC4, ARPP21, ARRB1, ARRDC4, ART3, ARTN, ARVCF, ASAP3, ASB1, ASB10, ASB11, ASB16, ASB18, ASB3, ASB8, ASB9, ASCC1, ASGR1, ASIC1,
ASIC2, ASIC3, ASNS, ASNSD1, ASPDH, ASPG, ASPH, ASPN, ASRGL1, ASTE1, ASTN1, ASTN2, ASXL1, ASXL3, ATF3, ATG9A, ATL1, ATM, ATOH1, ATOSB, ATP11A, ATP1A3, ATP1B4, ATP23, ATP2B2,
ATP2B4, ATP2C1, ATP5IF1, ATP5MG, ATP5MJ, ATP5PO, ATP6V0A1, ATP6V0C, ATP6V0E2, ATP6V1B2, ATP6V1E1, ATP6V1E2, ATP6V1H, ATP7B, ATP9A, ATPAF1, ATRIP, ATRNL1, ATXN10, ATXN2, ATXN7L1, AVEN, AVIL, AVPR1A, AXDND1,
AXIN2, AZI2, AZIN2, B3GALT1, B3GAT1, B3GAT2, B3GAT3, B3GLCT, B3GNT1, B3GNT2, B3GNT6, B4GALNT2, B4GALNT4, B4GALT2, B4GALT4, B4GALT6, BABAM1, BABAM2, BACE2, BACH1, BACH2, BANF2, BARHL1, BARHL2, BARX1,
BARX2, BASP1, BATF, BATF2, BAZ1B, BBS1, BBS5, BBX, BCAN, BCAP29, BCAS2, BCAT1, BCKDHB, BCL11B, BCL2, BCL3, BCL6, BCL6B, BCL9, BCO1, BCOR, BDH1, BDKRB2, BDNF, BEGAIN,
BEND3, BEND6, BEND7, BEST2, BET1, BEX2, BHLHA9, BHLHE22, BHLHE23, BICDL1, BICRA, BID, BIK, BIRC6, BLCAP, BLNK, BLOC1S4, BLOC1S6, BLTP3B, BMAL1, BMP1, BMP15, BMP2, BMP5, BMP7,
BMPER, BMPR1B, BNC1, BNIP2, BNIP3, BOD1L1, BORCS5, BPIFA3, BRCC3, BRD1, BRD4, BRD9, BRI3, BRINP1, BRINP2, BRINP3, BRME1, BRSK2, BSN, BST1, BSX, BTBD19, BTBD3, BTBD7, BTBD9,
BTC, BTG1, BTN2A2, BTNL2, BTRC, BUB3, C10orf53, C10orf88, C11orf87, C11orf91, C12orf57, C14orf180, C14orf39, C16orf46, C16orf78, C17orf67, C17orf75, C18orf54, C19orf25, C19orf47, C19orf53, C19orf67, C19orf81, C1D, C1GALT1,
C1orf159, C1orf174, C1orf216, C1orf35, C1orf54, C1orf94, C1QA, C1QL2, C1QTNF2, C20orf96, C21orf91, C2CD3, C2CD5, C3orf18, C4orf33, C5orf24, C6orf118, C6orf47, C6orf62, C8orf34, C8orf82, C9orf43, CA1, CA11, CA14,
CA3, CA4, CA8, CABP1, CABP2, CABP7, CACHD1, CACNA1A, CACNA1B, CACNA1D, CACNA1E, CACNA1G, CACNA1H, CACNA1I, CACNA2D2, CACNA2D3, CACNA2D4, CACNB4, CACNG1, CACNG2, CACNG3, CACNG5, CACYBP, CADM1, CADM2,
CADM3, CADM4, CADPS, CALB1, CALCB, CALM1, CALM2, CALN1, CAMK1G, CAMK2A, CAMK2B, CAMK2D, CAMK2N2, CAMKMT, CAMLG, CAMSAP3, CAMTA1, CAND2, CAPN11, CAPN5, CAPNS1, CAPZA2, CARF, CARHSP1, CARMIL1,
CARMIL2, CARMIL3, CARTPT, CASC3, CASD1, CASP12, CASP8AP2, CASP9, CASQ2, CAST, CASTOR2, CATSPERD, CATSPERG, CAVIN1, CAVIN2, CAVIN4, CBFA2T3, CBL, CBLN1, CBLN2, CBLN3, CBLN4, CBY2, CC2D1B, CCDC127,
CCDC13, CCDC158, CCDC159, CCDC166, CCDC169-SOHLH2, CCDC172, CCDC174, CCDC186, CCDC198, CCDC33, CCDC43, CCDC50, CCDC59, CCDC60, CCDC61, CCDC66, CCDC7, CCDC77, CCDC82, CCDC85B, CCDC88A, CCDC91, CCDC92, CCER2, CCKAR,
CCL1, CCL17, CCL2, CCN5, CCNA1, CCNA2, CCNB2, CCNB3, CCNC, CCND2, CCNF, CCNH, CCNI, CCNK, CCNL1, CCNQ, CCNQP1, CCR7, CCSAP, CCSER2, CCT6A, CCT8L2, CD163, CD163L1, CD177,
CD19, CD1D, CD2, CD200R1L, CD209, CD247, CD276, CD28, CD300A, CD300C, CD300E, CD300LF, CD37, CD47, CD52, CD53, CD55, CD74, CD82, CD86, CDC42BPB, CDC42EP1, CDC42EP5, CDC42SE1, CDC42SE2,
CDC50A, CDC50B, CDC7, CDCA2, CDH12, CDH13, CDH2, CDH20, CDH22, CDH26, CDH3, CDH4, CDH5, CDH6, CDH7, CDH8, CDHR3, CDK11B, CDK12, CDK14, CDK18, CDK2AP1, CDK2AP2, CDK5, CDK5R1,
CDK5R2, CDK5RAP1, CDK8, CDKN1A, CDKN1B, CDKN1C, CDKN2B, CDNF, CDON, CDPF1, CDR2L, CDT1, CDYL, CEACAM1, CEBPA, CEBPB, CEL, CELA2A, CELF2, CELF3, CELF4, CELF6, CELSR3, CEMIP, CENATAC,
CENPC, CEP131, CEP135, CEP164, CEP170, CEP19, CEP68, CEP70, CEP78, CEP83, CEP85L, CES1, CES5A, CFAP20, CFAP20DC, CFAP298, CFAP418, CFAP65, CFAP74, CFHR1, CFP, CHAT, CHCHD3, CHD1L, CHD5,
CHD6, CHGA, CHGB, CHIC1, CHKA, CHL1, CHML, CHMP2A, CHMP3, CHMP4B, CHMP5, CHMP6, CHORDC1, CHPF, CHPT1, CHRD, CHRM2, CHRM3, CHRM4, CHRNA1, CHRNA3, CHRNA5, CHRNA7, CHRNB2, CHRNB4,
CHST1, CHST8, CHUK, CIAO2A, CIBAR2, CIDEA, CIITA, CIMAP1A, CIMAP1C, CIMAP2, CINP, CIPC, CIRBP, CIROZ, CISD1, CISD2, CIT, CITED2, CKAP4, CLBA1, CLCA4, CLCC1, CLCN2, CLDN2, CLEC11A,
CLEC1B, CLEC4F, CLEC6A, CLIP1, CLIP2, CLIP3, CLK2, CLN3, CLNK, CLPS, CLPTM1, CLPX, CLRN3, CLSTN1, CLSTN2, CLVS1, CLYBL, CMAHP, CMKLR1, CMKLR2, CMTR2, CNGA3, CNNM1, CNNM2, CNNM4,
CNOT10, CNOT4, CNOT9, CNPY3, CNR1, CNRIP1, CNTN1, CNTN2, CNTN3, CNTN5, CNTN6, CNTNAP2, CNTNAP4, CNTNAP5, COA4, COA8, COBL, COG1, COL11A1, COL11A2, COL13A1, COL16A1, COL17A1, COL18A1, COL22A1,
COL4A2, COL5A3, COL6A5, COL6A6, COL7A1, COL8A1, COL9A2, COLEC10, COLGALT2, COMMD3, COMP, COP1, COPS2, COPS3, COPS4, COPS5, COPS6, COPS8, COPZ2, COQ2, COQ5, CORO1C, CORO6, COX10, COX16,
COX4I1, COX5A, COX6A1, COX6A2, COX7C, COX8BP, COX8C, COXFA4L3, CP, CPA3, CPE, CPEB2, CPEB3, CPLX1, CPLX2, CPLX3, CPLX4, CPN1, CPNE2, CPNE3, CPNE4, CPNE7, CPNE9, CPPED1, CPSF1,
CPT1B, CPT1C, CPXM1, CPXM2, CPZ, CRADD, CREB3L3, CREBBP, CREBZF, CREG2, CRELD2, CREM, CRH, CRHR1, CRHR2, CRIP2, CRLS1, CRMP1, CROCC, CRTAC1, CRTAP, CRX, CRY1, CRY2, CRYAA,
CRYBA2, CRYBA4, CRYGS, CRYZ, CS, CSE1L, CSF3R, CSH1, CSMD1, CSMD3, CSNK1E, CSNK2A1, CSRP1, CST11, CST8, CSTF2T, CSTL1, CSTPP1, CTBP1, CTBP2, CTDSP1, CTDSP2, CTDSPL, CTIF, CTNNA3,
CTNNB1, CTNNBL1, CTNND2, CTPS1, CTSF, CTTN, CTXN2, CUEDC1, CUL1, CUX2, CUZD1, CWC15, CWH43, CX3CL1, CXADR, CXCL10, CXCL11, CXCL9, CXorf38, CXXC5, CYB5B, CYB5R4, CYB5R5, CYC1, CYCS,
CYGB, CYLD, CYP11A1, CYP17A1, CYP19A1, CYP1A2, CYP1B1, CYP24A1, CYP26A1, CYP26B1, CYP27B1, CYP2E1, CYP2S1, CYP3A5, CYP46A1, CYP4F12, CYP4F8, CYP51A1, CYRIA, CYRIB, CYSLTR1, CYTH2, CYYR1, DAB1, DACH2,
DACT3, DAD1, DAG1, DAGLA, DALRD3, DAND5, DAO, DAP, DAPK1, DAPK2, DAPP1, DAZAP1, DBH, DBNDD2, DBR1, DBX2, DCAF1, DCAF12L1, DCAF8, DCHS1, DCLRE1A, DCN, DCP1A, DCP1B, DCSTAMP,
DCTN2, DCTN3, DCUN1D1, DCUN1D4, DCUN1D5, DCX, DDAH2, DDIT4, DDX1, DDX18, DDX19B, DDX20, DDX25, DDX31, DDX3Y, DDX4, DDX56, DEF6, DEGS2, DENND2A, DENND5A, DENND5B, DEPDC1, DEPDC5, DESI1,
DEUP1, DFFA, DGKG, DGKZ, DGLUCY, DGUOK, DHCR7, DHDDS, DHRS13, DHRS3, DHRS7, DHRS7B, DHX29, DHX32, DHX34, DHX35, DHX36, DIABLO, DIAPH3, DICER1, DIPK1C, DIPK2A, DIRAS1, DIRAS2, DISP2,
DISP3, DLC1, DLEU7, DLG2, DLG4, DLGAP1, DLGAP2, DLGAP3, DLGAP4, DLK1, DLX3, DLX4, DMAP1, DMRT1, DMRT3, DMRTA2, DMRTB1, DNAAF1, DNAAF10, DNAAF11, DNAAF9, DNAH11, DNAH5, DNAH8, DNAI1,
DNAJA3, DNAJB11, DNAJB3P, DNAJB5, DNAJC16, DNAJC18, DNAJC25, DNAJC6, DNAJC9, DNASE1L3, DNER, DNM1, DNM1L, DNM2, DNM3, DNMBP, DNMT3A, DOCK1, DOCK2, DOCK3, DOCK4, DOK5, DOP1B, DOT1L, DPF2,
DPH2, DPH7, DPM1, DPP10, DPP6, DPP9, DPPA2, DPPA3, DPT, DPY19L1, DPYD, DPYSL4, DPYSL5, DR1, DRAM2, DRC11, DRC9, DRD1, DRD2, DRD3, DRD5, DRG2, DRGX, DSC2, DSCAM,
DSCR8, DSTYK, DTL, DTNB, DTNBP1, DTWD1, DTWD2, DUS1L, DUS3L, DUSP2, DUSP22, DUSP28, DUSP7, DUSP8, DYNC1H1, DYNC1I1, DYNC1LI1, DYNC2I2, DYNC2LI1, DYNLL2, DYNLT1, DYNLT2, DYNLT5, DYRK1A, DYRK1B,
DYRK3, DYSF, DYTN, E2F2, E2F7, EBF1, EBF4, EBI3, ECD, ECE1, ECEL1, ECHDC1, ECM2, ECPAS, EDA, EDAR, EDIL3, EDN1, EDN2, EDN3, EEA1, EEF1A2, EEF1AKMT1, EEF1B2, EEF1E1,
EEF1G, EEF2KMT, EEFSEC, EFCAB14, EFCAB5, EFCAB6, EFCAB7, EFEMP2, EFHB, EFL1, EFNA2, EFNA5, EFNB3, EFR3A, EFS, EGFR, EGLN3, EGR1, EGR4, EHD1, EHD4, EHMT1, EID1, EID2, EID3,
EIF2A, EIF2AK3, EIF3D, EIF3F, EIF3K, EIF3M, EIF4E3, EIF4ENIF1, EIF4G1, EIF4G3, EIF4H, EIF5A, EIPR1, ELAVL2, ELAVL3, ELAVL4, ELFN1, ELFN2, ELMO1, ELOVL2, ELP3, EMC10, EMCN, EMILIN1, EML4,
EML6, EN2, ENC1, ENDOV, ENHO, ENOX1, ENOX2, ENPP3, ENPP7, ENTPD2, ENTREP2, EPB41L3, EPC2, EPCAM, EPCIP, EPHA10, EPHA4, EPHA5, EPHA7, EPHA8, EPHB1, EPHB6, EPHX2, EPM2A, EPN2,
EPOP, EPS8, EPS8L1, EPX, EQTN, ERBIN, ERC2, ERCC1, ERCC4, ERCC6, ERCC6L2, ERG, ERG28, ERGIC3, ERICH2, ERICH3, ERICH4, ERMARD, ERO1B, ERP29, ERRFI1, ESD, ESF1, ESPN, ESR1,
ESRP1, ESRRB, ESS2, ESYT1, ETFB, ETNK1, ETNPPL, ETS1, EVC, EVL, EXOC2, EXOC3L1, EXOC4, EXOC6B, EXOG, EXOSC2, EXOSC5, EXOSC9, EXTL1, EXTL3, EYA2, F12, FA2H, FABP4, FABP6,
FABP7, FADS1, FADS2, FAM110A, FAM110B, FAM111A, FAM114A2, FAM117B, FAM135B, FAM13C, FAM151A, FAM161A, FAM163B, FAM169BP, FAM170A, FAM184B, FAM20B, FAM219A, FAM241B, FAM3B, FAM53A, FAM78B, FAM91A1, FANCL, FARS2,
FASTKD3, FBLL1, FBLN2, FBN2, FBRSL1, FBXL15, FBXL16, FBXL17, FBXL18, FBXL4, FBXL5, FBXL6, FBXL7, FBXO2, FBXO31, FBXO34, FBXO39, FBXO41, FBXO5, FBXO7, FBXO8, FBXW11, FBXW7, FCGR1A, FCHO2,
FCRL5, FDFT1, FEM1A, FEN1, FERD3L, FES, FEV, FGB, FGD2, FGD3, FGD6, FGF12, FGF14, FGF18, FGF20, FGF9, FGFBP3, FGFR4, FGG, FHAD1, FHIT, FHL3, FHOD3, FIBP, FICD,
FIG4, FIGN, FIS1, FITM2, FIZ1, FKBP10, FKBP3, FLACC1, FLNB, FLRT1, FLRT2, FLT4, FMN1, FMN2, FMO4, FNBP1L, FNBP4, FNDC1, FNDC3A, FNDC5, FNTB, FOSB, FOXA2, FOXA3, FOXB1,
FOXB2, FOXC2, FOXD1, FOXE1, FOXG1, FOXI2, FOXJ3, FOXK1, FOXL1, FOXN3, FOXN4, FOXO1, FOXO6, FOXP1, FOXP4, FPGT, FRMD3, FRMD4A, FRMD4B, FRZB, FSD1L, FSHB, FSTL4, FSTL5, FTL,
FTMT, FUBP3, FUT8, FUT9, FXR2, FXYD4, FXYD6, FYN, FYRD1, FZD10, FZD2, FZD4, FZD5, G0S2, G2E3, G3BP1, GAB3, GABARAPL2, GABRA2, GABRB3, GABRD, GABRG1, GABRG2, GABRR1, GAD1,
GAD2, GAK, GALC, GALK2, GALNT1, GALNT10, GALNT13, GALNT14, GALNT18, GALNT9, GALNTL5, GALR1, GAN, GAPT, GAR1, GAREM1, GARNL3, GARRE1, GARS1, GAS2L2, GAS2L3, GAS6, GAST, GATA2, GATAD2B,
GATB, GBP4, GBX1, GCC1, GCFC2, GCHFR, GCK, GCLC, GDAP1, GDAP1L1, GDI2, GDPD1, GEMIN6, GEMIN8, GFI1B, GFM1, GFM2, GFOD1, GFPT2, GFRAL, GGT7, GHITM, GHSR, GID4, GIPC1,
GIT1, GJA1, GJA10, GJA9, GJB5, GJC1, GK, GK2, GLDN, GLI2, GLI3, GLOD5, GLRA1, GLRA2, GLRA3, GLRA4, GLRB, GLRX3, GLT1D1, GLUD1, GMDS, GMEB2, GMNN, GNA11, GNA12,
GNA13, GNA15, GNAI1, GNAI3, GNAO1, GNAS, GNAS-AS1, GNAZ, GNB1, GNB5, GNG2, GNG4, GNG8, GNL1, GNL3, GNPTG, GNS, GOLGA5, GOLGA7B, GOLGB1, GOLIM4, GOLM2, GOLPH3L, GOLT1B, GORAB,
GOSR2, GOT2, GP2, GP5, GPAM, GPANK1, GPATCH1, GPATCH11, GPATCH2L, GPATCH3, GPC3, GPCPD1, GPHN, GPIHBP1, GPLD1, GPM6A, GPM6B, GPR107, GPR12, GPR132, GPR139, GPR141, GPR149, GPR153, GPR157,
GPR158, GPR174, GPR19, GPR21, GPR26, GPR3, GPR4, GPR6, GPRASP1, GPRC5B, GPRIN1, GPS2, GPSM2, GPX5, GRAMD1A, GRAMD2B, GRAP2, GRB10, GRB14, GREM2, GRIA1, GRIA2, GRID1, GRID2, GRID2IP,
GRIK2, GRIK3, GRIK4, GRIK5, GRIN1, GRIN2A, GRIN2C, GRIN2D, GRIP1, GRIP2, GRIPAP1, GRK1, GRK6, GRM1, GRM3, GRM4, GRM5, GRM6, GRP, GRPEL1, GSC, GSE1, GSG1L, GSK3B, GSPT1,
GSTT4, GSX1, GTF2A2, GTF2E1, GTF2F1, GTF2H2, GTF3A, GTF3C1, GTF3C4, GTF3C5, GTPBP3, GTPBP8, GTSF1L, GUCA2B, GUCY1A1, GUCY1B2, GUCY2D, GXYLT1, GYG1, GZF1, H1-2, H1-4, H2AC14, H2AC25, H2AC4,
H2AC6, H2AX, H2BC4, H2BC6, H3C3, H4C12, H4C3, H4C4, H6PD, HACD1, HACD2, HACE1, HAGH, HAGHL, HAO1, HAP1, HAPLN2, HAPSTR1, HARBI1, HAT1, HBQ1, HCK, HCLS1, HCN1, HCN2,
HCN3, HCN4, HCRT, HDAC4, HDIP1, HEATR1, HECTD2, HELZ, HEMK1, HEPACAM, HEPH, HERC1, HERC4, HES1, HES2, HES3, HES5, HES7, HEXA, HEXIM1, HFE, HHAT, HHATL, HIC1, HIC2,
HID1, HIF1AN, HIGD2A, HINFP, HIPK3, HIRA, HIVEP3, HJV, HK2, HK3, HKDC1, HLA-A, HLA-E, HLCS, HLTF, HLX, HMBOX1, HMG20A, HMGB1, HMGB4, HMGN1, HMGN2, HMGN3, HMGXB3, HMX1,
HNF1A, HNF4A, HNF4G, HNMT, HNRNPA1, HNRNPA3, HNRNPD, HNRNPH1, HNRNPH2, HOATZ, HOMER1, HOMER2, HOPX, HOXB8, HOXC4, HPCA, HPD, HPRT1, HPS3, HRH2, HRH3, HRK, HS3ST2, HS3ST3A1, HS3ST3B1,
HS6ST1, HS6ST3, HSBP1, HSD17B12, HSD17B13, HSF1, HSFY2, HSP90AA1, HSPA4, HSPA9, HSPE1, HTR1A, HTR1F, HTR2C, HTR3A, HTR5A, HTR6, HTR7, HUNK, HUWE1, IARS1, IBA57, ICAM5, ID3, ID4,
IDE, IER3IP1, IFI16, IFITM5, IFNA14, IFNA2, IFNA4, IFNAR2, IFNG, IFNL2, IFT22, IFT27, IFT43, IFT56, IFTAP, IGDCC3, IGDCC4, IGF1R, IGF2BP1, IGFALS, IGFBPL1, IGSF1, IGSF10, IGSF11, IGSF21,
IGSF3, IGSF9B, IHH, IKBIP, IKBKB, IKBKG, IKZF4, IL10RB, IL11, IL12RB1, IL17D, IL17F, IL17RA, IL17RD, IL1RN, IL20RA, IL21, IL22, IL27RA, IL2RG, IL3, IL34, IL38, IL4, IL6R,
IL7, ILF3, ILKAP, IMMP2L, IMP3, INA, INCENP, INF2, ING1, ING3, INHBB, INIP, INPP4A, INPP5F, INSIG2, INSM1, INSYN1, INSYN2A, INSYN2B, INTS10, INTS11, INTS13, INTS14, INTS15, INTS2,
INTS3, INTS5, INTS6, INTS8, IP6K2, IPCEF1, IPMK, IPO13, IPO5, IQCB1, IQCC, IQCF3, IQCF4P, IQCJ, IQCJ-SCHIP1, IQSEC1, IQSEC3, IRAK2, IRF2BP2, IRF2BPL, IRX2, IRX4, ISCA1, ISOC1, ISX,
ITM2B, ITPR2, ITPR3, ITPRID1, ITPRID2, ITSN1, ITSN2, IWS1, JADE2, JADE3, JAG1, JAG2, JAK3, JAKMIP1, JAM2, JAM3, JCHAIN, JPH2, JPH3, JPH4, JRK, KANK1, KANK4, KANSL3, KAT14,
KATNA1, KAZALD1, KAZN, KBTBD12, KBTBD4, KBTBD8, KCNA3, KCNA4, KCNAB2, KCNB1, KCNC1, KCNC2, KCNC3, KCND2, KCND3, KCNG1, KCNG3, KCNG4, KCNH1, KCNH2, KCNH3, KCNH5, KCNH6, KCNH7, KCNH8,
KCNIP1, KCNIP2, KCNJ15, KCNJ3, KCNJ4, KCNJ5, KCNJ6, KCNK10, KCNK12, KCNK2, KCNK3, KCNK5, KCNK9, KCNMA1, KCNMB2, KCNN2, KCNN4, KCNQ2, KCNQ3, KCNRG, KCNS2, KCNT1, KCNU1, KCTD10, KCTD12,
KCTD13, KCTD5, KCTD8, KDM1A, KDM3A, KDM4A, KDM4C, KDM5D, KDM7A, KEAP1, KERA, KHDRBS3, KHSRP, KIAA0232, KIAA0319L, KIAA0513, KIAA0753, KIAA0930, KIAA1755, KIAA2013, KICS2, KIF11, KIF12, KIF13A, KIF26A,
KIF26B, KIF5A, KIF5B, KIF5C, KIFAP3, KIFBP, KIFC3, KIR3DL2, KIRREL1, KIRREL3, KISS1R, KIZ, KLC1, KLF11, KLF13, KLF17, KLF3, KLF5, KLF6, KLF7, KLF9, KLHDC1, KLHDC7A, KLHDC8A, KLHL13,
KLHL20, KLHL21, KLHL24, KLHL26, KLHL29, KLHL3, KLHL31, KLHL32, KLHL42, KLHL7, KLHL8, KLK15, KLKB1, KLRC2, KLRD1, KLRG1, KMT5B, KMT5C, KNCN, KNOP1, KPNB1, KPTN, KRABD3, KRAS, KRCC1,
KREMEN2, KRT1, KRT10, KRT14, KRT76, KRT77, KRT86, KRTAP10-7, KRTAP12-1, KRTAP13-1, KRTAP16-1, KRTAP4-7, KRTAP6-1, KTN1, KY, KYNU, L1CAM, L3MBTL4, LAMA1, LAMB2, LAMB3, LAMC3, LAMP1, LAMP5, LARGE1,
LARP4B, LARS2, LASP1, LBH, LBX1, LBX2, LCE1B, LCE5A, LCLAT1, LDAH, LDB1, LDB2, LDLRAD4, LEF1, LEMD1, LEMD2, LEP, LEPROT, LETM2, LETMD1, LGALS2, LGALS3, LGALS3BP, LGALS9, LGALSL,
LGI2, LGMN, LGR5, LGR6, LGTN, LHFPL3, LHFPL4, LHFPL5, LHX1, LHX2, LHX3, LHX4, LHX5, LHX8, LIAS, LIF, LIG4, LILRB4, LIMK1, LIN28A, LIN28B, LIN54, LIN7A, LINGO1, LINGO2,
LIPI, LIPT2, LMAN1, LMAN1L, LMBRD1, LMLN, LMNB2, LMO1, LMO3, LMO4, LMOD2, LOC100505767, LOC100506944, LOC101928991, LOC102288414, LOC646862, LOC728392, LOC728637, LONP2, LOX, LOXHD1, LOXL4, LPAR3, LPCAT1, LPCAT4,
LPGAT1, LPIN1, LRATD1, LRBA, LRCH2, LRFN1, LRFN2, LRFN3, LRFN5, LRIG3, LRIT2, LRP1, LRP10, LRP11, LRP1B, LRP3, LRPPRC, LRR1, LRRC15, LRRC20, LRRC23, LRRC27, LRRC38, LRRC4, LRRC40,
LRRC4B, LRRC4C, LRRC61, LRRC9, LRRFIP1, LRRIQ3, LRRN1, LRRN2, LRRN3, LRRTM3, LRRTM4, LRTM2, LSG1, LSM12, LSM3, LSM5, LTAP1, LUC7L, LUC7L3, LUZP1, LY6G5C, LY6G6C, LY6H, LY96, LYPD1,
LYPD4, LYPD5, LYPD6, LYPD6B, LYPLA1, LYRM2, LYSMD2, LYSMD3, LZIC, LZTR1, LZTS2, MACROD1, MACROD2, MACROH2A1, MAD1L1, MAD2L1, MADD, MAEA, MAFB, MAFG, MAGEA4, MAGED1, MAGI1, MAGI2, MAGOHB,
MAJIN, MAK16, MAL2, MAMDC2, MAN1A2, MAN1B1, MAN2A2, MAN2B2, MAN2C1, MANEA, MANEAL, MANF, MAP1B, MAP1LC3B, MAP2, MAP2K1, MAP2K2, MAP2K4, MAP2K5, MAP3K11, MAP3K14, MAP3K2, MAP3K5, MAP3K7, MAP3K9,
MAP4K1, MAP6D1, MAP9, MAPK11, MAPK15, MAPK1IP1L, MAPK8IP1, MAPK8IP2, MAPKAP1, MAPKAPK2, MAPKAPK5, MAPRE3, MAPT, MARCKS, MARCO, MARK3, MASP2, MAST1, MAT2B, MATN1, MB21D2, MBD6, MBL2, MBP, MC3R,
MC4R, MCAM, MCC, MCF2, MCHR1, MCL1, MCM6, MCM8, MCMBP, MCPH1, MCRS1, MCTP2, MDGA1, MDGA2, MDH1B, MED10, MED11, MED13L, MED14, MED18, MED23, MED27, MED4, MEDAG, MEF2B,
MEF2D, MEGF10, MEGF11, MEI1, MEIS3, MELK, METAP1, METAP2, METRN, METTL13, METTL21A, METTL21C, METTL22, METTL2A, MEX3B, MFAP3, MFGE8, MFNG, MFSD1, MGAT2, MGAT3, MGAT5B, MIAT, MIB1, MICU1,
MID1, MIER3, MIMS2, MINAR1, MIOS, MIR1249, MIR129-1, MIR129-2, MIR132, MIR137, MIR138-1, MIR139, MIR17, MIR199B, MIR205, MIR208B, MIR212, MIR29A, MIR30D, MIR346, MIR488, MIR582, MIR592, MIR598, MIR7-2,
MIR708, MIR744, MIR802, MIR9-1, MIR9-3, MIRLET7B, MIS18BP1, MISO1, MISP, MKI67, MKLN1, MKNK1, MKRN1, MKRN2, MKRN3, MLLT1, MLST8, MLX, MMAA, MMP16, MMP24, MMS22L, MN1, MNAT1, MOB1A

Link: http://www.ncbi.nlm.nih.gov/gene/5978
